Organism: Homo sapiens
Source: GTRD 20.06 (part 4 of 12)
Method: at least one ChIP-seq meta-cluster of the factor in the promoter, -1000 to +100 bp from the transcription start site

Bound genes, continued:
ENSG00000213630 ENSG00000213642 ENSG00000213644 ENSG00000213645 ENSG00000213655 ENSG00000213683 ENSG00000213697 ENSG00000213703 ENSG00000213711 ENSG00000213713 ENSG00000213724 ENSG00000213730 ENSG00000213740 ENSG00000213763 ENSG00000213770 ENSG00000213783 ENSG00000213785 ENSG00000213786 ENSG00000213790 ENSG00000213857 ENSG00000213866 ENSG00000213871 ENSG00000213885 ENSG00000213888 ENSG00000213904
ENSG00000213926 ENSG00000213946 ENSG00000213976 ENSG00000213981 ENSG00000213985 ENSG00000213997 ENSG00000213999 ENSG00000214018 ENSG00000214020 ENSG00000214035 ENSG00000214041 ENSG00000214045 ENSG00000214077 ENSG00000214106 ENSG00000214111 ENSG00000214121 ENSG00000214132 ENSG00000214145 ENSG00000214178 ENSG00000214189 ENSG00000214190 ENSG00000214200 ENSG00000214210 ENSG00000214244 ENSG00000214264
ENSG00000214265 ENSG00000214266 ENSG00000214269 ENSG00000214283 ENSG00000214286 ENSG00000214288 ENSG00000214297 ENSG00000214301 ENSG00000214330 ENSG00000214347 ENSG00000214354 ENSG00000214369 ENSG00000214439 ENSG00000214455 ENSG00000214460 ENSG00000214525 ENSG00000214533 ENSG00000214546 ENSG00000214559 ENSG00000214584 ENSG00000214593 ENSG00000214602 ENSG00000214646 ENSG00000214659 ENSG00000214727
ENSG00000214743 ENSG00000214759 ENSG00000214772 ENSG00000214788 ENSG00000214796 ENSG00000214812 ENSG00000214815 ENSG00000214820 ENSG00000214825 ENSG00000214826 ENSG00000214832 ENSG00000214867 ENSG00000214869 ENSG00000214888 ENSG00000214900 ENSG00000214973 ENSG00000214975 ENSG00000214992 ENSG00000214999 ENSG00000215006 ENSG00000215023 ENSG00000215034 ENSG00000215067 ENSG00000215094 ENSG00000215096
ENSG00000215105 ENSG00000215110 ENSG00000215117 ENSG00000215146 ENSG00000215154 ENSG00000215156 ENSG00000215158 ENSG00000215165 ENSG00000215177 ENSG00000215199 ENSG00000215210 ENSG00000215221 ENSG00000215237 ENSG00000215270 ENSG00000215286 ENSG00000215288 ENSG00000215311 ENSG00000215317 ENSG00000215326 ENSG00000215349 ENSG00000215353 ENSG00000215367 ENSG00000215368 ENSG00000215380 ENSG00000215398
ENSG00000215409 ENSG00000215440 ENSG00000215447 ENSG00000215448 ENSG00000215452 ENSG00000215464 ENSG00000215477 ENSG00000215478 ENSG00000215482 ENSG00000215483 ENSG00000215492 ENSG00000215493 ENSG00000215512 ENSG00000215571 ENSG00000215572 ENSG00000215720 ENSG00000215734 ENSG00000215765 ENSG00000215785 ENSG00000215790 ENSG00000215802 ENSG00000215811 ENSG00000215838 ENSG00000215871 ENSG00000215878
ENSG00000215900 ENSG00000215905 ENSG00000215909 ENSG00000216307 ENSG00000216378 ENSG00000216439 ENSG00000216519 ENSG00000216523 ENSG00000216560 ENSG00000216621 ENSG00000216624 ENSG00000216657 ENSG00000216676 ENSG00000216687 ENSG00000216723 ENSG00000216775 ENSG00000216966 ENSG00000217004 ENSG00000217041 ENSG00000217078 ENSG00000217094 ENSG00000217135 ENSG00000217178 ENSG00000217314 ENSG00000217372
ENSG00000217404 ENSG00000217408 ENSG00000217416 ENSG00000217447 ENSG00000217488 ENSG00000217495 ENSG00000217612 ENSG00000217624 ENSG00000217643 ENSG00000217746 ENSG00000217769 ENSG00000217776 ENSG00000217783 ENSG00000217786 ENSG00000217801 ENSG00000217805 ENSG00000217825 ENSG00000217862 ENSG00000217897 ENSG00000217950 ENSG00000218018 ENSG00000218027 ENSG00000218029 ENSG00000218048 ENSG00000218073
ENSG00000218175 ENSG00000218180 ENSG00000218189 ENSG00000218213 ENSG00000218226 ENSG00000218350 ENSG00000218418 ENSG00000218483 ENSG00000218586 ENSG00000218596 ENSG00000218617 ENSG00000218672 ENSG00000218676 ENSG00000218732 ENSG00000218749 ENSG00000218772 ENSG00000218792 ENSG00000218868 ENSG00000218890 ENSG00000218965 ENSG00000218976 ENSG00000218980 ENSG00000219027 ENSG00000219039 ENSG00000219088
ENSG00000219095 ENSG00000219149 ENSG00000219159 ENSG00000219186 ENSG00000219280 ENSG00000219294 ENSG00000219507 ENSG00000219529 ENSG00000219553 ENSG00000219565 ENSG00000219608 ENSG00000219653 ENSG00000219681 ENSG00000219682 ENSG00000219700 ENSG00000219881 ENSG00000219891 ENSG00000219926 ENSG00000219928 ENSG00000219930 ENSG00000219986 ENSG00000219992 ENSG00000220131 ENSG00000220139 ENSG00000220204
ENSG00000220240 ENSG00000220267 ENSG00000220343 ENSG00000220347 ENSG00000220378 ENSG00000220412 ENSG00000220483 ENSG00000220540 ENSG00000220583 ENSG00000220635 ENSG00000220666 ENSG00000220734 ENSG00000220745 ENSG00000220758 ENSG00000220804 ENSG00000220884 ENSG00000220908 ENSG00000221031 ENSG00000221184 ENSG00000221514 ENSG00000221753 ENSG00000221857 ENSG00000221891 ENSG00000221961 ENSG00000221990
ENSG00000222343 ENSG00000222386 ENSG00000222397 ENSG00000222438 ENSG00000222439 ENSG00000222448 ENSG00000222744 ENSG00000222895 ENSG00000223006 ENSG00000223039 ENSG00000223117 ENSG00000223282 ENSG00000223349 ENSG00000223377 ENSG00000223398 ENSG00000223401 ENSG00000223403 ENSG00000223421 ENSG00000223429 ENSG00000223436 ENSG00000223452 ENSG00000223455 ENSG00000223458 ENSG00000223473 ENSG00000223475
ENSG00000223478 ENSG00000223485 ENSG00000223488 ENSG00000223495 ENSG00000223503 ENSG00000223508 ENSG00000223509 ENSG00000223511 ENSG00000223519 ENSG00000223528 ENSG00000223538 ENSG00000223539 ENSG00000223546 ENSG00000223559 ENSG00000223562 ENSG00000223589 ENSG00000223595 ENSG00000223612 ENSG00000223617 ENSG00000223628 ENSG00000223635 ENSG00000223646 ENSG00000223650 ENSG00000223653 ENSG00000223657
ENSG00000223669 ENSG00000223704 ENSG00000223714 ENSG00000223723 ENSG00000223725 ENSG00000223734 ENSG00000223741 ENSG00000223745 ENSG00000223746 ENSG00000223749 ENSG00000223768 ENSG00000223774 ENSG00000223791 ENSG00000223797 ENSG00000223799 ENSG00000223803 ENSG00000223804 ENSG00000223812 ENSG00000223813 ENSG00000223825 ENSG00000223828 ENSG00000223836 ENSG00000223843 ENSG00000223847 ENSG00000223866
ENSG00000223873 ENSG00000223878 ENSG00000223884 ENSG00000223896 ENSG00000223897 ENSG00000223899 ENSG00000223910 ENSG00000223920 ENSG00000223928 ENSG00000223935 ENSG00000223962 ENSG00000223965 ENSG00000223967 ENSG00000223968 ENSG00000223973 ENSG00000223984 ENSG00000223986 ENSG00000224027 ENSG00000224031 ENSG00000224032 ENSG00000224040 ENSG00000224043 ENSG00000224063 ENSG00000224066 ENSG00000224078
ENSG00000224079 ENSG00000224080 ENSG00000224086 ENSG00000224087 ENSG00000224093 ENSG00000224097 ENSG00000224104 ENSG00000224110 ENSG00000224128 ENSG00000224129 ENSG00000224134 ENSG00000224157 ENSG00000224162 ENSG00000224167 ENSG00000224172 ENSG00000224187 ENSG00000224220 ENSG00000224222 ENSG00000224235 ENSG00000224237 ENSG00000224238 ENSG00000224273 ENSG00000224277 ENSG00000224307 ENSG00000224311
ENSG00000224312 ENSG00000224318 ENSG00000224321 ENSG00000224324 ENSG00000224333 ENSG00000224334 ENSG00000224337 ENSG00000224339 ENSG00000224341 ENSG00000224344 ENSG00000224358 ENSG00000224361 ENSG00000224366 ENSG00000224367 ENSG00000224388 ENSG00000224407 ENSG00000224415 ENSG00000224418 ENSG00000224427 ENSG00000224436 ENSG00000224441 ENSG00000224442 ENSG00000224447 ENSG00000224448 ENSG00000224458
ENSG00000224465 ENSG00000224466 ENSG00000224467 ENSG00000224476 ENSG00000224486 ENSG00000224505 ENSG00000224521 ENSG00000224535 ENSG00000224540 ENSG00000224555 ENSG00000224565 ENSG00000224570 ENSG00000224579 ENSG00000224585 ENSG00000224594 ENSG00000224602 ENSG00000224604 ENSG00000224614 ENSG00000224616 ENSG00000224620 ENSG00000224629 ENSG00000224637 ENSG00000224647 ENSG00000224653 ENSG00000224656
ENSG00000224669 ENSG00000224671 ENSG00000224677 ENSG00000224679 ENSG00000224680 ENSG00000224685 ENSG00000224689 ENSG00000224711 ENSG00000224713 ENSG00000224723 ENSG00000224725 ENSG00000224727 ENSG00000224728 ENSG00000224730 ENSG00000224751 ENSG00000224758 ENSG00000224760 ENSG00000224761 ENSG00000224786 ENSG00000224795 ENSG00000224806 ENSG00000224807 ENSG00000224808 ENSG00000224856 ENSG00000224861
ENSG00000224864 ENSG00000224886 ENSG00000224887 ENSG00000224888 ENSG00000224897 ENSG00000224911 ENSG00000224916 ENSG00000224933 ENSG00000224943 ENSG00000224963 ENSG00000224968 ENSG00000224971 ENSG00000224981 ENSG00000224987 ENSG00000224988 ENSG00000225008 ENSG00000225027 ENSG00000225028 ENSG00000225039 ENSG00000225046 ENSG00000225063 ENSG00000225067 ENSG00000225076 ENSG00000225098 ENSG00000225099
ENSG00000225112 ENSG00000225117 ENSG00000225118 ENSG00000225122 ENSG00000225126 ENSG00000225138 ENSG00000225169 ENSG00000225173 ENSG00000225183 ENSG00000225185 ENSG00000225193 ENSG00000225194 ENSG00000225205 ENSG00000225209 ENSG00000225216 ENSG00000225226 ENSG00000225234 ENSG00000225238 ENSG00000225240 ENSG00000225253 ENSG00000225259 ENSG00000225264 ENSG00000225275 ENSG00000225282 ENSG00000225293
ENSG00000225302 ENSG00000225329 ENSG00000225334 ENSG00000225345 ENSG00000225347 ENSG00000225355 ENSG00000225358 ENSG00000225360 ENSG00000225365 ENSG00000225370 ENSG00000225371 ENSG00000225386 ENSG00000225387 ENSG00000225392 ENSG00000225398 ENSG00000225401 ENSG00000225402 ENSG00000225407 ENSG00000225413 ENSG00000225422 ENSG00000225427 ENSG00000225442 ENSG00000225446 ENSG00000225448 ENSG00000225473
ENSG00000225496 ENSG00000225506 ENSG00000225510 ENSG00000225511 ENSG00000225513 ENSG00000225521 ENSG00000225530 ENSG00000225531 ENSG00000225549 ENSG00000225574 ENSG00000225579 ENSG00000225580 ENSG00000225585 ENSG00000225603 ENSG00000225625 ENSG00000225638 ENSG00000225642 ENSG00000225650 ENSG00000225665 ENSG00000225670 ENSG00000225672 ENSG00000225675 ENSG00000225681 ENSG00000225685 ENSG00000225693
ENSG00000225712 ENSG00000225720 ENSG00000225727 ENSG00000225728 ENSG00000225730 ENSG00000225741 ENSG00000225742 ENSG00000225746 ENSG00000225762 ENSG00000225770 ENSG00000225774 ENSG00000225806 ENSG00000225807 ENSG00000225808 ENSG00000225813 ENSG00000225850 ENSG00000225857 ENSG00000225864 ENSG00000225870 ENSG00000225871 ENSG00000225880 ENSG00000225905 ENSG00000225914 ENSG00000225925 ENSG00000225938
ENSG00000225964 ENSG00000225969 ENSG00000225975 ENSG00000225978 ENSG00000225979 ENSG00000225981 ENSG00000225990 ENSG00000225992 ENSG00000226005 ENSG00000226022 ENSG00000226025 ENSG00000226028 ENSG00000226036 ENSG00000226038 ENSG00000226040 ENSG00000226041 ENSG00000226045 ENSG00000226054 ENSG00000226055 ENSG00000226057 ENSG00000226067 ENSG00000226072 ENSG00000226074 ENSG00000226081 ENSG00000226085
ENSG00000226098 ENSG00000226121 ENSG00000226133 ENSG00000226141 ENSG00000226142 ENSG00000226147 ENSG00000226149 ENSG00000226200 ENSG00000226212 ENSG00000226226 ENSG00000226230 ENSG00000226239 ENSG00000226240 ENSG00000226243 ENSG00000226253 ENSG00000226261 ENSG00000226268 ENSG00000226314 ENSG00000226330 ENSG00000226355 ENSG00000226356 ENSG00000226361 ENSG00000226363 ENSG00000226386 ENSG00000226388
ENSG00000226389 ENSG00000226390 ENSG00000226396 ENSG00000226400 ENSG00000226412 ENSG00000226419 ENSG00000226420 ENSG00000226425 ENSG00000226427 ENSG00000226435 ENSG00000226440 ENSG00000226441 ENSG00000226445 ENSG00000226468 ENSG00000226472 ENSG00000226507 ENSG00000226510 ENSG00000226515 ENSG00000226520 ENSG00000226535 ENSG00000226536 ENSG00000226540 ENSG00000226543 ENSG00000226549 ENSG00000226553
ENSG00000226557 ENSG00000226558 ENSG00000226564 ENSG00000226577 ENSG00000226608 ENSG00000226641 ENSG00000226644 ENSG00000226658 ENSG00000226659 ENSG00000226666 ENSG00000226668 ENSG00000226693 ENSG00000226695 ENSG00000226703 ENSG00000226745 ENSG00000226747 ENSG00000226756 ENSG00000226767 ENSG00000226773 ENSG00000226781 ENSG00000226790 ENSG00000226803 ENSG00000226808 ENSG00000226819 ENSG00000226822
ENSG00000226843 ENSG00000226853 ENSG00000226856 ENSG00000226859 ENSG00000226863 ENSG00000226864 ENSG00000226881 ENSG00000226886 ENSG00000226900 ENSG00000226912 ENSG00000226933 ENSG00000226942 ENSG00000226944 ENSG00000226945 ENSG00000226954 ENSG00000226964 ENSG00000226965 ENSG00000226967 ENSG00000226968 ENSG00000226972 ENSG00000226976 ENSG00000226977 ENSG00000226981 ENSG00000226986 ENSG00000226987
ENSG00000226989 ENSG00000227001 ENSG00000227009 ENSG00000227014 ENSG00000227018 ENSG00000227028 ENSG00000227036 ENSG00000227038 ENSG00000227054 ENSG00000227062 ENSG00000227072 ENSG00000227073 ENSG00000227077 ENSG00000227080 ENSG00000227087 ENSG00000227096 ENSG00000227110 ENSG00000227113 ENSG00000227118 ENSG00000227123 ENSG00000227141 ENSG00000227159 ENSG00000227160 ENSG00000227175 ENSG00000227179
ENSG00000227181 ENSG00000227195 ENSG00000227201 ENSG00000227203 ENSG00000227205 ENSG00000227212 ENSG00000227215 ENSG00000227236 ENSG00000227243 ENSG00000227262 ENSG00000227271 ENSG00000227288 ENSG00000227291 ENSG00000227295 ENSG00000227313 ENSG00000227352 ENSG00000227376 ENSG00000227397 ENSG00000227398 ENSG00000227406 ENSG00000227413 ENSG00000227432 ENSG00000227436 ENSG00000227438 ENSG00000227468
ENSG00000227482 ENSG00000227486 ENSG00000227487 ENSG00000227491 ENSG00000227492 ENSG00000227508 ENSG00000227513 ENSG00000227538 ENSG00000227540 ENSG00000227543 ENSG00000227573 ENSG00000227589 ENSG00000227607 ENSG00000227610 ENSG00000227623 ENSG00000227634 ENSG00000227644 ENSG00000227653 ENSG00000227660 ENSG00000227671 ENSG00000227685 ENSG00000227702 ENSG00000227706 ENSG00000227709 ENSG00000227710
ENSG00000227713 ENSG00000227725 ENSG00000227742 ENSG00000227747 ENSG00000227755 ENSG00000227758 ENSG00000227766 ENSG00000227775 ENSG00000227776 ENSG00000227790 ENSG00000227799 ENSG00000227803 ENSG00000227813 ENSG00000227817 ENSG00000227835 ENSG00000227838 ENSG00000227842 ENSG00000227854 ENSG00000227857 ENSG00000227873 ENSG00000227910 ENSG00000227925 ENSG00000227934 ENSG00000227938 ENSG00000227946
ENSG00000227953 ENSG00000227959 ENSG00000228007 ENSG00000228015 ENSG00000228027 ENSG00000228036 ENSG00000228037 ENSG00000228040 ENSG00000228043 ENSG00000228044 ENSG00000228045 ENSG00000228055 ENSG00000228065 ENSG00000228076 ENSG00000228098 ENSG00000228125 ENSG00000228132 ENSG00000228134 ENSG00000228141 ENSG00000228144 ENSG00000228146 ENSG00000228154 ENSG00000228158 ENSG00000228161 ENSG00000228174
ENSG00000228175 ENSG00000228191 ENSG00000228196 ENSG00000228201 ENSG00000228232 ENSG00000228234 ENSG00000228236 ENSG00000228238 ENSG00000228242 ENSG00000228252 ENSG00000228259 ENSG00000228261 ENSG00000228265 ENSG00000228274 ENSG00000228275 ENSG00000228283 ENSG00000228286 ENSG00000228288 ENSG00000228291 ENSG00000228293 ENSG00000228305 ENSG00000228322 ENSG00000228323 ENSG00000228327 ENSG00000228340
ENSG00000228350 ENSG00000228366 ENSG00000228393 ENSG00000228398 ENSG00000228404 ENSG00000228430 ENSG00000228432 ENSG00000228445 ENSG00000228459 ENSG00000228464 ENSG00000228466 ENSG00000228477 ENSG00000228480 ENSG00000228481 ENSG00000228485 ENSG00000228504 ENSG00000228506 ENSG00000228507 ENSG00000228512 ENSG00000228519 ENSG00000228525 ENSG00000228530 ENSG00000228532 ENSG00000228572 ENSG00000228589
ENSG00000228590 ENSG00000228601 ENSG00000228612 ENSG00000228616 ENSG00000228620 ENSG00000228624 ENSG00000228639 ENSG00000228643 ENSG00000228663 ENSG00000228667 ENSG00000228670 ENSG00000228685 ENSG00000228687 ENSG00000228700 ENSG00000228703 ENSG00000228709 ENSG00000228711 ENSG00000228737 ENSG00000228750 ENSG00000228757 ENSG00000228776 ENSG00000228782 ENSG00000228790 ENSG00000228791 ENSG00000228799
ENSG00000228801 ENSG00000228804 ENSG00000228814 ENSG00000228816 ENSG00000228817 ENSG00000228835 ENSG00000228839 ENSG00000228848 ENSG00000228855 ENSG00000228903 ENSG00000228909 ENSG00000228917 ENSG00000228918 ENSG00000228933 ENSG00000228948 ENSG00000228953 ENSG00000228956 ENSG00000228958 ENSG00000228966 ENSG00000228974 ENSG00000228976 ENSG00000228986 ENSG00000228998 ENSG00000229010 ENSG00000229015
ENSG00000229017 ENSG00000229020 ENSG00000229023 ENSG00000229048 ENSG00000229060 ENSG00000229068 ENSG00000229072 ENSG00000229081 ENSG00000229087 ENSG00000229093 ENSG00000229097 ENSG00000229106 ENSG00000229107 ENSG00000229112 ENSG00000229143 ENSG00000229161 ENSG00000229162 ENSG00000229167 ENSG00000229204 ENSG00000229207 ENSG00000229211 ENSG00000229217 ENSG00000229220 ENSG00000229221 ENSG00000229228
ENSG00000229237 ENSG00000229254 ENSG00000229259 ENSG00000229273 ENSG00000229282 ENSG00000229291 ENSG00000229299 ENSG00000229303 ENSG00000229324 ENSG00000229332 ENSG00000229334 ENSG00000229357 ENSG00000229358 ENSG00000229360 ENSG00000229367 ENSG00000229386 ENSG00000229388 ENSG00000229401 ENSG00000229407 ENSG00000229409 ENSG00000229413 ENSG00000229421 ENSG00000229435 ENSG00000229447 ENSG00000229455
ENSG00000229462 ENSG00000229468 ENSG00000229473 ENSG00000229485 ENSG00000229497 ENSG00000229498 ENSG00000229511 ENSG00000229519 ENSG00000229539 ENSG00000229559 ENSG00000229582 ENSG00000229593 ENSG00000229599 ENSG00000229647 ENSG00000229652 ENSG00000229658 ENSG00000229666 ENSG00000229668 ENSG00000229672 ENSG00000229693 ENSG00000229694 ENSG00000229703 ENSG00000229704 ENSG00000229715 ENSG00000229723
ENSG00000229749 ENSG00000229751 ENSG00000229754 ENSG00000229758 ENSG00000229766 ENSG00000229782 ENSG00000229785 ENSG00000229786 ENSG00000229792 ENSG00000229814 ENSG00000229836 ENSG00000229840 ENSG00000229862 ENSG00000229899 ENSG00000229911 ENSG00000229918 ENSG00000229921 ENSG00000229922 ENSG00000229931 ENSG00000229938 ENSG00000229944 ENSG00000229946 ENSG00000229947 ENSG00000229948 ENSG00000229970
ENSG00000229975 ENSG00000229982 ENSG00000229988 ENSG00000229989 ENSG00000230005 ENSG00000230021 ENSG00000230022 ENSG00000230024 ENSG00000230026 ENSG00000230039 ENSG00000230043 ENSG00000230051 ENSG00000230053 ENSG00000230061 ENSG00000230079 ENSG00000230084 ENSG00000230091 ENSG00000230097 ENSG00000230098 ENSG00000230104 ENSG00000230122 ENSG00000230124 ENSG00000230138 ENSG00000230140 ENSG00000230142
ENSG00000230146 ENSG00000230154 ENSG00000230155 ENSG00000230157 ENSG00000230165 ENSG00000230183 ENSG00000230185 ENSG00000230192 ENSG00000230201 ENSG00000230204 ENSG00000230212 ENSG00000230216 ENSG00000230227 ENSG00000230258 ENSG00000230287 ENSG00000230289 ENSG00000230290 ENSG00000230294 ENSG00000230295 ENSG00000230310 ENSG00000230313 ENSG00000230322 ENSG00000230323 ENSG00000230330 ENSG00000230337
ENSG00000230338 ENSG00000230373 ENSG00000230385 ENSG00000230398 ENSG00000230400 ENSG00000230409 ENSG00000230415 ENSG00000230438 ENSG00000230444 ENSG00000230450 ENSG00000230457 ENSG00000230474 ENSG00000230477 ENSG00000230500 ENSG00000230515 ENSG00000230521 ENSG00000230530 ENSG00000230535 ENSG00000230555 ENSG00000230558 ENSG00000230562 ENSG00000230570 ENSG00000230571 ENSG00000230585 ENSG00000230612
ENSG00000230614 ENSG00000230618 ENSG00000230621 ENSG00000230626 ENSG00000230630 ENSG00000230641 ENSG00000230647 ENSG00000230658 ENSG00000230665 ENSG00000230671 ENSG00000230682 ENSG00000230690 ENSG00000230695 ENSG00000230710 ENSG00000230731 ENSG00000230756 ENSG00000230757 ENSG00000230769 ENSG00000230796 ENSG00000230813 ENSG00000230823 ENSG00000230834 ENSG00000230840 ENSG00000230865 ENSG00000230866
ENSG00000230882 ENSG00000230899 ENSG00000230910 ENSG00000230911 ENSG00000230914 ENSG00000230929 ENSG00000230931 ENSG00000230952 ENSG00000230955 ENSG00000230992 ENSG00000230997 ENSG00000231011 ENSG00000231027 ENSG00000231031 ENSG00000231069 ENSG00000231070 ENSG00000231079 ENSG00000231082 ENSG00000231086 ENSG00000231100 ENSG00000231124 ENSG00000231147 ENSG00000231154 ENSG00000231160 ENSG00000231162
ENSG00000231167 ENSG00000231169 ENSG00000231170 ENSG00000231184 ENSG00000231187 ENSG00000231188 ENSG00000231207 ENSG00000231208 ENSG00000231210 ENSG00000231222 ENSG00000231228 ENSG00000231231 ENSG00000231236 ENSG00000231240 ENSG00000231243 ENSG00000231245 ENSG00000231261 ENSG00000231265 ENSG00000231276 ENSG00000231292 ENSG00000231294 ENSG00000231304 ENSG00000231328 ENSG00000231334 ENSG00000231345
ENSG00000231346 ENSG00000231362 ENSG00000231366 ENSG00000231381 ENSG00000231392 ENSG00000231395 ENSG00000231398 ENSG00000231424 ENSG00000231436 ENSG00000231441 ENSG00000231445 ENSG00000231454 ENSG00000231466 ENSG00000231467 ENSG00000231470 ENSG00000231471 ENSG00000231503 ENSG00000231513 ENSG00000231516 ENSG00000231525 ENSG00000231529 ENSG00000231533 ENSG00000231536 ENSG00000231544 ENSG00000231547
ENSG00000231550 ENSG00000231561 ENSG00000231565 ENSG00000231566 ENSG00000231584 ENSG00000231585 ENSG00000231588 ENSG00000231593 ENSG00000231599 ENSG00000231619 ENSG00000231622 ENSG00000231625 ENSG00000231643 ENSG00000231648 ENSG00000231650 ENSG00000231655 ENSG00000231668 ENSG00000231675 ENSG00000231684 ENSG00000231703 ENSG00000231711 ENSG00000231715 ENSG00000231723 ENSG00000231726 ENSG00000231728
ENSG00000231739 ENSG00000231743 ENSG00000231744 ENSG00000231770 ENSG00000231793 ENSG00000231799 ENSG00000231802 ENSG00000231808 ENSG00000231822 ENSG00000231827 ENSG00000231840 ENSG00000231856 ENSG00000231878 ENSG00000231881 ENSG00000231906 ENSG00000231909 ENSG00000231916 ENSG00000231920 ENSG00000231922 ENSG00000231931 ENSG00000231933 ENSG00000231956 ENSG00000231976 ENSG00000231978 ENSG00000231991
ENSG00000231996 ENSG00000232022 ENSG00000232044 ENSG00000232046 ENSG00000232057 ENSG00000232059 ENSG00000232063 ENSG00000232065 ENSG00000232090 ENSG00000232096 ENSG00000232097 ENSG00000232098 ENSG00000232104 ENSG00000232115 ENSG00000232118 ENSG00000232121 ENSG00000232142 ENSG00000232161 ENSG00000232175 ENSG00000232185 ENSG00000232187 ENSG00000232200 ENSG00000232202 ENSG00000232203 ENSG00000232208
ENSG00000232212 ENSG00000232229 ENSG00000232230 ENSG00000232238 ENSG00000232240 ENSG00000232259 ENSG00000232265 ENSG00000232273 ENSG00000232296 ENSG00000232298 ENSG00000232320 ENSG00000232332 ENSG00000232334 ENSG00000232342 ENSG00000232350 ENSG00000232352 ENSG00000232354 ENSG00000232355 ENSG00000232368 ENSG00000232369 ENSG00000232380 ENSG00000232389 ENSG00000232406 ENSG00000232412 ENSG00000232431
ENSG00000232445 ENSG00000232454 ENSG00000232460 ENSG00000232480 ENSG00000232482 ENSG00000232486 ENSG00000232487 ENSG00000232491 ENSG00000232504 ENSG00000232546 ENSG00000232553 ENSG00000232599 ENSG00000232603 ENSG00000232633 ENSG00000232663 ENSG00000232675 ENSG00000232698 ENSG00000232702 ENSG00000232722 ENSG00000232725 ENSG00000232734 ENSG00000232736 ENSG00000232742 ENSG00000232743 ENSG00000232756
ENSG00000232783 ENSG00000232788 ENSG00000232789 ENSG00000232793 ENSG00000232794 ENSG00000232799 ENSG00000232807 ENSG00000232809 ENSG00000232815 ENSG00000232832 ENSG00000232874 ENSG00000232882 ENSG00000232887 ENSG00000232896 ENSG00000232901 ENSG00000232903 ENSG00000232909 ENSG00000232912 ENSG00000232925 ENSG00000232943 ENSG00000232947 ENSG00000232963 ENSG00000232970 ENSG00000232983 ENSG00000232994
ENSG00000233008 ENSG00000233013 ENSG00000233028 ENSG00000233038 ENSG00000233047 ENSG00000233058 ENSG00000233073 ENSG00000233081 ENSG00000233098 ENSG00000233099 ENSG00000233108 ENSG00000233111 ENSG00000233117 ENSG00000233124 ENSG00000233133 ENSG00000233155 ENSG00000233170 ENSG00000233183 ENSG00000233200 ENSG00000233203 ENSG00000233225 ENSG00000233229 ENSG00000233236 ENSG00000233243 ENSG00000233246
ENSG00000233247 ENSG00000233255 ENSG00000233270 ENSG00000233304 ENSG00000233307 ENSG00000233313 ENSG00000233328 ENSG00000233333 ENSG00000233347 ENSG00000233352 ENSG00000233367 ENSG00000233387 ENSG00000233396 ENSG00000233405 ENSG00000233410 ENSG00000233437 ENSG00000233442 ENSG00000233456 ENSG00000233457 ENSG00000233480 ENSG00000233483 ENSG00000233487 ENSG00000233492 ENSG00000233509 ENSG00000233511
ENSG00000233516 ENSG00000233528 ENSG00000233529 ENSG00000233531 ENSG00000233542 ENSG00000233547 ENSG00000233551 ENSG00000233576 ENSG00000233588 ENSG00000233613 ENSG00000233632 ENSG00000233639 ENSG00000233643 ENSG00000233644 ENSG00000233656 ENSG00000233659 ENSG00000233664 ENSG00000233672 ENSG00000233673 ENSG00000233683 ENSG00000233684 ENSG00000233695 ENSG00000233703 ENSG00000233711 ENSG00000233720
ENSG00000233723 ENSG00000233730 ENSG00000233737 ENSG00000233747 ENSG00000233766 ENSG00000233778 ENSG00000233792 ENSG00000233797 ENSG00000233806 ENSG00000233818 ENSG00000233825 ENSG00000233827 ENSG00000233830 ENSG00000233836 ENSG00000233846 ENSG00000233850 ENSG00000233851 ENSG00000233858 ENSG00000233860 ENSG00000233868 ENSG00000233871 ENSG00000233872 ENSG00000233885 ENSG00000233891 ENSG00000233902
ENSG00000233915 ENSG00000233918 ENSG00000233928 ENSG00000233929 ENSG00000233937 ENSG00000233951 ENSG00000233962 ENSG00000233966 ENSG00000233975 ENSG00000233996 ENSG00000233998 ENSG00000234008 ENSG00000234016 ENSG00000234025 ENSG00000234026 ENSG00000234041 ENSG00000234043 ENSG00000234060 ENSG00000234061 ENSG00000234062 ENSG00000234076 ENSG00000234091 ENSG00000234099 ENSG00000234102 ENSG00000234107
ENSG00000234108 ENSG00000234117 ENSG00000234142 ENSG00000234159 ENSG00000234174 ENSG00000234177 ENSG00000234189 ENSG00000234193 ENSG00000234200 ENSG00000234204 ENSG00000234233 ENSG00000234259 ENSG00000234261 ENSG00000234262 ENSG00000234274 ENSG00000234283 ENSG00000234297 ENSG00000234311 ENSG00000234315 ENSG00000234323 ENSG00000234332 ENSG00000234336 ENSG00000234350 ENSG00000234352 ENSG00000234355
ENSG00000234356 ENSG00000234373 ENSG00000234383 ENSG00000234402 ENSG00000234425 ENSG00000234445 ENSG00000234457 ENSG00000234476 ENSG00000234494 ENSG00000234496 ENSG00000234509 ENSG00000234515 ENSG00000234518 ENSG00000234521 ENSG00000234534 ENSG00000234535 ENSG00000234556 ENSG00000234568 ENSG00000234569 ENSG00000234571 ENSG00000234575 ENSG00000234589 ENSG00000234592 ENSG00000234595 ENSG00000234607
ENSG00000234614 ENSG00000234620 ENSG00000234625 ENSG00000234627 ENSG00000234629 ENSG00000234636 ENSG00000234644 ENSG00000234647 ENSG00000234660 ENSG00000234663 ENSG00000234664 ENSG00000234678 ENSG00000234685 ENSG00000234688 ENSG00000234690 ENSG00000234692 ENSG00000234695 ENSG00000234699 ENSG00000234709 ENSG00000234713 ENSG00000234721 ENSG00000234758 ENSG00000234761 ENSG00000234771 ENSG00000234773
ENSG00000234775 ENSG00000234784 ENSG00000234789 ENSG00000234814 ENSG00000234816 ENSG00000234819 ENSG00000234872 ENSG00000234922 ENSG00000234927 ENSG00000234928 ENSG00000234937 ENSG00000234962 ENSG00000234967 ENSG00000234983 ENSG00000234999 ENSG00000235009 ENSG00000235010 ENSG00000235013 ENSG00000235020 ENSG00000235021 ENSG00000235028 ENSG00000235032 ENSG00000235035 ENSG00000235036 ENSG00000235042

Factor: ERG (ETS transcription factor ERG)
